Organism: Mus musculus
Source: singleCellBase
Tissue: Brain

Markers, PMID 32702313 (1):
NA

Markers, PMID 32702313 (2):
Cd69, Il1rl1

Markers, PMID 31548728 (2):
- Cd3e (CD3 antigen, epsilon polypeptide)
- Ptprc (protein tyrosine phosphatase receptor type C)

Markers, PMID 32181251 (2):
Ccl5, Cd2

Markers, PMID 32295886 (1):
- Cd3e (CD3 antigen, epsilon polypeptide)

Markers, PMID 32702313 (2):
Ctla4, Icos

Markers, PMID 32999036 (6):
- Cd3e (CD3 antigen, epsilon polypeptide)
- Cd4 (CD4 antigen)
- Cd8a (CD8 subunit alpha)
- Gzmb (granzyme B)
- Lat (linker for activation of T cells)
- Pdcd1 (programmed cell death 1)

Cell type: T cells, Brain
Subtypes: Naive T cells; Residency T cell; Activated T cells
Papers: Microglia Require CD4 T Cells to Complete the Fetalto-Adult Transition | In vivo CRISPR screening in CD8 T cells with AAV_Sleeping Beauty hybrid vectors identifies membrane targets for improving immunotherapy for glioblastoma | Type 1 Interleukin-4 Signaling Obliterates Mouse Astroglia in vivo but Not in vitro | Redefining the heterogeneity of peripheral nerve cells in health and autoimmunity | Single-Cell RNA Sequencing Reveals the Diversity of the Immunological Landscape following Central Nervous System Infection by a Murine Coronavirus
